Phenotype: absent vestibulocochlear nerve
Species: Mus musculus
Database: Mouse Genome Informatics, Mammalian Phenotype annotations of single-gene genotypes
Description: absence of the composite sensory nerve innervating the receptor cells of the membranous labyrinth
Identifier: MP:0004715
Synonyms: absent eighth cranial nerve [CN VIII]; absent eighth nerve; absent nervus acusticus [CN VIII]; absent nervus octavus [CN VIII]; absent nervus statoacusticus [CN VIII]; absent nervus vestibulocochlearis [CN VIII]
Parent terms: is a abnormal vestibulocochlear nerve morphology

Genes whose perturbation gives this phenotype (1):
- Hoxa1 (homeobox A1): Hoxa1<tm1Ipc>/Hoxa1<tm1Ipc> PMID:1680563; Hoxa1<tm1Mrc>/Hoxa1<tm1Mrc> PMID:1346922
